Organism: Mus musculus
Source: Enrichr library MGI Mammalian Phenotype 2017
Set type: genes associated with a phenotype

Genes (26):
- Ubb (ubiquitin B)
- Hmmr (hyaluronan mediated motility receptor (RHAMM))
- Syce1 (synaptonemal complex central element protein 1)
- Hsf2 (heat shock factor 2)
- Fads2 (fatty acid desaturase 2)
- Kpna1 (karyopherin subunit alpha 1)
- Mcm8 (minichromosome maintenance 8 homologous recombination repair factor)
- Rspo1 (R-spondin 1)
- Csf1 (colony stimulating factor 1 (macrophage))
- Fancm (Fanconi anemia, complementation group M)
- Cdk6 (cyclin dependent kinase 6)
- Dazap1 (DAZ associated protein 1)
- Fanca (Fanconi anemia, complementation group A)
- Selenbp1 (selenium binding protein 1)
- Spo11 (SPO11 initiator of meiotic double stranded breaks)
- Fst (follistatin)
- Prokr2 (prokineticin receptor 2)
- Gja1 (gap junction protein, alpha 1)
- Zfx (zinc finger protein X-linked)
- Lepr (leptin receptor)
- Fancd2 (Fanconi anemia, complementation group D2)
- Rad21l (RAD21-like (S. pombe))
- Adamts1 (ADAM metallopeptidase with thrombospondin type 1 motif 1)
- Sod1 (superoxide dismutase 1, soluble)
- Tex12 (testis expressed 12)
- Foxo3 (forkhead box O3)

Gene list: MP:0002682 decreased mature ovarian follicle number
